# Olopatadine H1-Antihistamine Action

Organism: Rattus norvegicus
Source: SMPDB, Enrichment Map gene sets
Note: members projected from human orthologs

Genes (7):
Hrh1, Nfkb1, Gnb1, Prkcb, Plcb1, Gnaq, Itpr1

Identifier: SMP0060740
